Organism: Drosophila melanogaster
Source: FlyEnrichr library GO Biological Process GeneRIF Predicted zscore
Set type: genes predicted for the term from their co-expression with genes already linked to it

Genes (29):
Art1, asl, aurA, Cdk2, cid, dnk, dUTPase, esc, Grip71, Hpf1, Incenp, Klp67A, lok, Marcal1, Mcm2, mu2, nopo, Orc4, Ote, pch2, phr6-4, polo, rumi, Sas-6, Slbp,
spn-F, sub, Tbp, WRNexo

Gene list: fertilization (GO:0009566)
